Organism: Homo sapiens
Source: Gene Ontology annotations
Aspect: biological process
Evidence codes: IDA direct assay; IEA electronic annotation; IGI genetic interaction; IMP mutant phenotype; ISS sequence or structural similarity; TAS traceable author statement

Genes annotated directly (25):
- RARA (retinoic acid receptor alpha): involved in, IMP PMID:20080953
- LRP6 (LDL receptor related protein 6): involved in, IMP PMID:15271658; IEA
- TRIM32 (tripartite motif containing 32): involved in, IDA PMID:18632609
- HCFC1 (host cell factor C1): involved in, TAS PMID:10623756
- RPS15A (ribosomal protein S15a): involved in, IDA PMID:15108328
- SCAND3 (SCAN domain containing 3): involved in, IMP PMID:28418919
- ANKRD17 (ankyrin repeat domain 17): involved in, IMP PMID:19150984
- CHEK1 (checkpoint kinase 1): involved in, IDA PMID:26296656
- MAGEA4 (MAGE family member A4): involved in, IMP PMID:22842486
- CALR (calreticulin): acts upstream of, IGI with CDKN1A PMID:14726956 | involved in, IEA
- MIR26B (microRNA 26b): acts upstream of, ISS (has input UniProtKB:P39949; occurs in cerebral cortex neuron; has input UniProtKB:D3ZQ41; occurs in cerebral cortex neuron; has input UniProtKB:P04961) PMID:24027266
- TCF3 (transcription factor 3): involved in, IDA PMID:11509675
- C6orf89 (chromosome 6 open reading frame 89): involved in, IDA PMID:21857995
- CCPG1: involved in, IMP PMID:20957177
- SRPK2 (SRSF protein kinase 2): acts upstream of, ISS
- PTK6 (protein tyrosine kinase 6): involved in, TAS
- TGM1 (transglutaminase 1): involved in, IMP PMID:26220141
- NUPR1 (nuclear protein 1, transcriptional regulator): involved in, IDA PMID:10092851
- MARK4 (microtubule affinity regulating kinase 4): acts upstream of or within, IDA PMID:26882547
- FGFR2 (fibroblast growth factor receptor 2): involved in, ISS
- RAD23A (RAD23 nucleotide excision repair protein A): involved in, IMP PMID:26296656
- MIR590 (microRNA 590): involved in, IDA PMID:24288179
- TRIM21 (tripartite motif containing 21): involved in, IMP PMID:16880511
- TBX3 (T-box transcription factor 3): involved in, IDA PMID:12032820
- ZPR1 (ZPR1 zinc finger): involved in, IMP PMID:29851065

Genes annotated directly: involved in, IEA (8):
- FNTB (farnesyltransferase, CAAX box, subunit beta)
- GATA4 (GATA binding protein 4)
- GDPD5 (glycerophosphodiester phosphodiesterase domain containing 5)
- IL10 (interleukin 10)
- LRP5 (LDL receptor related protein 5)
- MAP3K7 (mitogen-activated protein kinase kinase kinase 7)
- SLC6A4 (solute carrier family 6 member 4)
- STOX1 (storkhead box 1)

Genes annotated directly: involved in, ISS; IEA (4):
CITED2, MSX1, TGFB2, PROX1

Further genes annotated to more specific terms (272):
CDCA8, RRM1, GEN1, TPR, ANKRD31, CD28, RPTOR, CCNB1, DYNC1I1, GPSM2, ANAPC5, USP22, C11orf98, E2F7, ADAM17, IL1B, PKN2, NUSAP1, CCDC57, PRDM9, BIRC5, EREG, NUMA1, PAF1, IGF1,
CDC7, INSR, BUB1, DDX3X, OR1A2, PLK1, RDX, PLCG2, BECN1, DYNLL2, OOEP, RCC1, GIPC1, CDC25B, EDN1, MIR515-1, STIL, DRD3, PLCB1, HNRNPU, ADAMTS1, MAPK15, NCAPG2, CDK10, CCND3,
BRD4, KIF23, ZNF16, EIF4G1, CDC16, RPS6KB1, HSF1, CDC42, CDC73, MIR221, NPM2, SPAG5, MIR214, MIR495, KAT5, INO80, LSM11, FEN1, CCNE2, CDC25A, KIF14, MAP10, INS, FOXA1, TGFB1,
DYNLRB1, LSM10, AKT1, CDC23, DUSP3, STXBP4, CDK1, PDGFB, CUL3, CDC6, UBE2E2, KAT2B, VPS4B, PRMT6, CPSF3, CCND1, EIF4EBP1, MIR520H, SKA3, PRAP1, MIR520A, MIR519D, MIR372, MTBP, CENPV,
NKX3-1, RACGAP1, CCND2, CDC25C, EIF4E, CIT, SLF1, RAD21, ASNS, RRM2B, DYNC1H1, MACROH2A1, E2F8, TERT, FGF10, KCNA5, CDK4, OPN1LW, SMC2, MAD2L1, TBX2, CSPP1, CHMP3, SPHK1, TBX20,
ESPL1, DRD2, NUP62, NANOGP8, TAS1R2, SMC5, PLSCR1, TAL1, PAFAH1B1, CXCR5, SMARCD3, SOX15, RAB11A, OR2A4, CDC20, MIR29A, MIR21, RHNO1, EDN3, ATAD5, NCAPG, PKP4, SMOC2, CEP295, CDC14C,
NSFL1C, SMC4, KLHL18, IL1A, STRA8, RB1, POC1B, SIRT2, SASS6, PHIP, REDIC1, SLF2, HES1, CCNE1, IGF2, ECT2, TP63, DMRT1, RAD18, RAB11FIP3, NDC80, DYNLL1, RAD51AP1, INCENP, CCNY,
TNF, PRKCE, MIR222, NCAPH, MBLAC1, MEIOSIN, FBXO5, DYNC1LI1, NPM1, DDRGK1, SACK1D, DTL, LEF1, MRGPRX2, CDC14A, RXFP3, XRCC3, ANAPC11, EGF, GLI1, PPP1R10, MEIS2, PKP3, ATRX, RAD51B,
BTC, KMT2E, PAGR1, AURKA, PTENP1-AS, RHOA, RRM2, DYNLRB2, CPAP, RBM46, MAD1L1, PDGFRB, PIM1, AIF1, USP19, CDC14B, DYRK3, CCDC15, ANAPC7, EZH2, AURKC, DBF4B, EPGN, RCC2, RAD51C,
TAS2R13, DYNLT1, CEP120, CYP1A1, OPN1MW, NPR2, MEIOC, TGFA, DDR2, WNK1, RGCC, SSTR5, ARF6, APP, WIZ, USP2, MAD2L1BP, NUDT16, DYNC1I2, MDM2, DYNLT3, ROCK2, KIF20B, YTHDC2, SKA1,
DBF4, PSMD10, AURKB, SPAST, NSMCE2, DLGAP5, PLK4, EXOC7, SMC6, TFDP1, PHOX2B, DDX11, MIR208A, EGFR, UBE2C, PRKCA, LGMN, PPP1R35, UBXN2B, SVIL, TTL, MAP3K20

GO term: positive regulation of cell cycle
Any process that activates or increases the rate or extent of progression through the cell cycle.
Identifier: GO:0045787
Synonyms: positive regulation of cell cycle progression; positive regulation of progression through cell cycle; up regulation of progression through cell cycle; up-regulation of progression through cell cycle; upregulation of progression through cell cycle
Parent terms: is a positive regulation of cellular process; is a regulation of cell cycle
Regulates: positively regulates cell cycle
Child terms with annotated genes: positive regulation of cyclin-dependent protein serine/threonine kinase activity (2); positive regulation of mitotic cell cycle (117); positive regulation of meiotic cell cycle (18); positive regulation of cell cycle process (248)
